# riboflavin metabolic process

Organism: Mus musculus
Source: Gene Ontology annotations
Aspect: biological process
Evidence codes: IBA biological aspect of ancestor; IEA electronic annotation; ISO sequence orthology; ISS sequence or structural similarity

The chemical reactions and pathways involving riboflavin (vitamin B2), the precursor for the coenzymes flavin mononucleotide (FMN) and flavin adenine dinucleotide (FAD).

Genes annotated directly (1):
- Rfk (riboflavin kinase): involved in, ISS; IBA; IEA; ISO

Identifier: GO:0006771
Synonyms: riboflavin metabolism; vitamin B2 metabolic process; vitamin B2 metabolism; vitamin G metabolic process; vitamin G metabolism
Parent terms: is a flavin-containing compound metabolic process
Child terms with annotated genes: riboflavin biosynthetic process (1)
